venous blood vessel morphogenesis
Homo sapiens, miEAA, miRPathDB GO Biological process mature

microRNAs (7):
hsa-miR-582-5p, hsa-miR-646, hsa-miR-200c-3p, hsa-miR-296-5p, hsa-miR-101-3p, hsa-miR-670-5p, hsa-miR-200b-3p
